abnormal tracheal ciliated epithelium morphology
Mus musculus (genes given as human orthologs), Harmonizome dataset MPO Gene-Phenotype Associations

any structural anomaly of the epithelial lining of the trachea which contains numerous ciliated cells (Mammalian Phenotype Ontology, MP_0002285)

Link: http://www.informatics.jax.org/searches/Phat.cgi?id=MP:0002285
Set type: phenotype
Association: gene-phenotype associations from phenotyping studies of knockout mice
Measurement: association by various assays depending on phenotype

Genes (8):
ANO1, DNAAF2, FSTL1, KIF19, TEKT2, TP63, TTLL1, VDAC3
